Disease: cystic lymphangioma
Species: Homo sapiens
Database: Rat Genome Database disease ontology annotations
Description: A cystic growth originating from lymphatic tissue. It is usually found in the neck, axilla, or groin.
Identifier: DOID:3081
Synonyms: Cystic Hygroma; Cystic Hygroma Colli; Cystic Hygromas; Cystic Lymphangiomas; Hygroma; Hygromas
Parent terms: is a lymphangioma
Child terms with annotated genes: Nuchal Bleb, Familial (17)
Evidence codes: IAGP association of genotype and phenotype

Genes annotated directly (10):
- PIK3CA (phosphatidylinositol-4,5-bisphosphate 3-kinase catalytic subunit alpha): IAGP from ClinVar PMID:15647370
- NEB (nebulin): IAGP from ClinVar PMID:25741868
- COL11A2 (collagen type XI alpha 2 chain): IAGP from ClinVar PMID:22246659
- PPP1CB (protein phosphatase 1 catalytic subunit beta): IAGP from ClinVar PMID:25741868
- RYR1 (ryanodine receptor 1): IAGP from ClinVar PMID:25741868
- LZTR1 (leucine zipper like post translational regulator 1): IAGP from ClinVar PMID:25741868
- NIPBL (NIPBL cohesin loading factor): IAGP from ClinVar PMID:15318302
- PTPN11 (protein tyrosine phosphatase non-receptor type 11): IAGP from ClinVar PMID:11992261
- SUFU (SUFU negative regulator of hedgehog signaling): IAGP from ClinVar PMID:22958902
- SEC23B (SEC23 homolog B, COPII component): IAGP from ClinVar PMID:19561605

Genes annotated directly: IAGP from ClinVar (4):
COL1A1, KMT2C, SMARCB1, TRIO

Further genes annotated to more specific terms (10):
ARID1A, ASCC1, CBL, CDC42, CFTR, MGAT2, NKX2-5, PAFAH1B1, PIEZO1, SOS1
